microRNA set: Acmsd
Species: Mus musculus
Database: miEAA, miRTarBase mature

microRNAs (12):
- mmu-miR-297c-5p
- mmu-miR-1927
- mmu-miR-804
- mmu-miR-297a-5p
- mmu-miR-3470a
- mmu-miR-7a-5p
- mmu-miR-7b-5p
- mmu-miR-1933-3p
- mmu-miR-668-3p
- mmu-miR-297b-5p
- mmu-miR-677-5p
- mmu-miR-667-3p
